PMC3940021-1471-2164-15-156-S3.xls-UP In Meishan pr-Protein
Homo sapiens, Enrichr library Rummagene signatures

Study: PMC3940021
Set type: gene sets mined from supplementary tables of open-access papers
Resource: https://rummagene.com/

Labelled up (64):
- NFATC3 (nuclear factor of activated T cells 3)
- HNRNPA1L2 (heterogeneous nuclear ribonucleoprotein A1 like 2)
- CYP1A1 (cytochrome P450 family 1 subfamily A member 1)
- LSS (lanosterol synthase)
- RUNX2 (RUNX family transcription factor 2)
- LEP (leptin)
- JUN (Jun proto-oncogene, AP-1 transcription factor subunit)
- CD40LG (CD40 ligand)
- IL1B (interleukin 1 beta)
- TCF3 (transcription factor 3)
- MAPK14 (mitogen-activated protein kinase 14)
- FOS (Fos proto-oncogene, AP-1 transcription factor subunit)
- HMGCR (3-hydroxy-3-methylglutaryl-CoA reductase)
- CYB5A (cytochrome b5 type A)
- ERN1 (endoplasmic reticulum to nucleus signaling 1)
- NCOA2 (nuclear receptor coactivator 2)
- ATR (ATR checkpoint kinase)
- CREB1 (cAMP responsive element binding protein 1)
- HNRNPA1L3 (heterogeneous nuclear ribonucleoprotein A1 like 3)
- TNF (tumor necrosis factor)
- SGK1 (serum/glucocorticoid regulated kinase 1)
- NGF (nerve growth factor)
- LPL (lipoprotein lipase)
- ELANE (elastase, neutrophil expressed)
- GRP (gastrin releasing peptide)
- AHR (aryl hydrocarbon receptor)
- CNTF (ciliary neurotrophic factor)
- GH2 (growth hormone 2)
- HNRNPA1 (heterogeneous nuclear ribonucleoprotein A1)
- NR1H4 (nuclear receptor subfamily 1 group H member 4)
- CSH2 (chorionic somatomammotropin hormone 2)
- MAPK8 (mitogen-activated protein kinase 8)
- LEF1 (lymphoid enhancer binding factor 1)
- IGF1R (insulin like growth factor 1 receptor)
- GHRL (ghrelin and obestatin prepropeptide)
- PRKAA1 (protein kinase AMP-activated catalytic subunit alpha 1)
- GH1 (growth hormone 1)
- CSHL1 (chorionic somatomammotropin hormone like 1)
- PTPRC (protein tyrosine phosphatase receptor type C)
- SIRT1 (sirtuin 1)
- LDLR (low density lipoprotein receptor)
- NR1I3 (nuclear receptor subfamily 1 group I member 3)
- CSH1 (chorionic somatomammotropin hormone 1)
- NFATC1 (nuclear factor of activated T cells 1)
- AR (androgen receptor)
- PPARGC1A (PPARG coactivator 1 alpha)
- APOA1 (apolipoprotein A1)
- TFAP2C (transcription factor AP-2 gamma)
- SP3 (Sp3 transcription factor)
- CD86 (CD86 molecule)
- ESR1 (estrogen receptor 1)
- POU2F1 (POU class 2 homeobox 1)
- IL6 (interleukin 6)
- NR3C1 (nuclear receptor subfamily 3 group C member 1)
- SHH (sonic hedgehog signaling molecule)
- CEBPD (CCAAT enhancer binding protein delta)
- IL1RN (interleukin 1 receptor antagonist)
- MAP2K7 (mitogen-activated protein kinase kinase 7)
- GRM5 (glutamate metabotropic receptor 5)
- IL4 (interleukin 4)
- FOXA2 (forkhead box A2)
- NR1H3 (nuclear receptor subfamily 1 group H member 3)
- CTNNB1 (catenin beta 1)
- ADIPOQ (adiponectin, C1Q and collagen domain containing)
